WT1-AS
Homo sapiens, Enrichr library lncHUB lncRNA Co-Expression

Set type: genes whose expression correlates most with the named gene across public RNA-seq samples
Resource: https://amp.pharm.mssm.edu/lnchub/

Genes (100):
- ADRA2C (adrenoceptor alpha 2C)
- AGBL5 (AGBL carboxypeptidase 5)
- AHDC1 (AT-hook DNA binding motif containing 1)
- ALG1L2 (ALG1 chitobiosyldiphosphodolichol beta-mannosyltransferase like 2)
- BANF1 (barrier to autointegration nuclear assembly factor 1)
- BCAM (basal cell adhesion molecule (Lutheran blood group))
- BRD4 (bromodomain containing 4)
- BTF3L4 (basic transcription factor 3 like 4)
- C20orf204 (chromosome 20 open reading frame 204)
- CDKN2A (cyclin dependent kinase inhibitor 2A)
- CHRAC1 (chromatin accessibility complex subunit 1)
- CMTM7 (CKLF like MARVEL transmembrane domain containing 7)
- CTU1 (cytosolic thiouridylase subunit 1)
- CTXN1 (cortexin 1)
- DOK5 (docking protein 5)
- DOK7 (docking protein 7)
- DYRK1B (dual specificity tyrosine phosphorylation regulated kinase 1B)
- EHMT2 (euchromatic histone lysine methyltransferase 2)
- EMX2 (empty spiracles homeobox 2)
- ERF (ETS2 repressor factor)
- FAM171A2 (family with sequence similarity 171 member A2)
- FAM90A1 (family with sequence similarity 90 member A1)
- FBXO21 (F-box protein 21)
- FCHO1 (FCH and mu domain containing endocytic adaptor 1)
- FOLR1 (folate receptor alpha)
- GPR39 (G protein-coupled receptor 39)
- HOXB4 (homeobox B4)
- HOXC4 (homeobox C4)
- HOXD1 (homeobox D1)
- HOXD3 (homeobox D3)
- HOXD4 (homeobox D4)
- IER5L (immediate early response 5 like)
- IMPG2 (interphotoreceptor matrix proteoglycan 2)
- IRF2BPL (interferon regulatory factor 2 binding protein like)
- ISYNA1 (inositol-3-phosphate synthase 1)
- KCNK15 (potassium two pore domain channel subfamily K member 15)
- KLHL14 (kelch like family member 14)
- KLK7 (kallikrein related peptidase 7)
- LDB1 (LIM domain binding 1)
- LIPT2 (lipoyl(octanoyl) transferase 2)
- LPAR3 (lysophosphatidic acid receptor 3)
- LRRTM1 (leucine rich repeat transmembrane neuronal 1)
- LTC4S (leukotriene C4 synthase)
- LYPD1 (LY6/PLAUR domain containing 1)
- MAP1S (microtubule associated protein 1S)
- MAPK15 (mitogen-activated protein kinase 15)
- MEIS1 (Meis homeobox 1)
- MRPL3 (mitochondrial ribosomal protein L3)
- MUC16 (mucin 16, cell surface associated)
- NPFFR1 (neuropeptide FF receptor 1)
- NPR1 (natriuretic peptide receptor 1)
- NR2F6 (nuclear receptor subfamily 2 group F member 6)
- NUAK2 (NUAK family kinase 2)
- NXNL2 (nucleoredoxin like 2)
- OST4 (oligosaccharyltransferase complex subunit 4, non-catalytic)
- OTUB1 (OTU deubiquitinase, ubiquitin aldehyde binding 1)
- PARS2 (prolyl-tRNA synthetase 2, mitochondrial)
- PBX2 (PBX homeobox 2)
- PNOC (prepronociceptin)
- PRKCI (protein kinase C iota)
- PRR7 (proline rich 7, synaptic)
- PRSS21 (serine protease 21)
- PTGS1 (prostaglandin-endoperoxide synthase 1)
- RBM38 (RNA binding motif protein 38)
- RCN2 (reticulocalbin 2)
- REC8 (REC8 meiotic cohesin complex component)
- RFX1 (regulatory factor X1)
- RHEB (Ras homolog, mTORC1 binding)
- RNF5 (ring finger protein 5)
- RPS10 (ribosomal protein S10)
- RPS10-NUDT3 (RPS10-NUDT3 readthrough)
- RPS27A (ribosomal protein S27a)
- RSPO1 (R-spondin 1)
- SAMD1 (sterile alpha motif domain containing 1)
- SAMD10 (sterile alpha motif domain containing 10)
- SIX5 (SIX homeobox 5)
- SLC9C2 (solute carrier family 9 member C2 (putative))
- SOX12 (SRY-box transcription factor 12)
- SOX17 (SRY-box transcription factor 17)
- SPON1 (spondin 1)
- ST6GALNAC5 (ST6 N-acetylgalactosaminide alpha-2,6-sialyltransferase 5)
- TATDN1 (TatD DNase domain containing 1)
- TGIF2 (TGFB induced factor homeobox 2)
- TMEM179B (transmembrane protein 179B)
- UBE2E2 (ubiquitin conjugating enzyme E2 E2)
- VDAC2 (voltage dependent anion channel 2)
- WNT10A (Wnt family member 10A)
- WT1 (WT1 transcription factor)
- ZBTB46 (zinc finger and BTB domain containing 46)
- ZFP92 (ZFP92 zinc finger protein)
- ZMYM3 (zinc finger MYM-type containing 3)
- ZNF414 (zinc finger protein 414)
- ZNF467 (zinc finger protein 467)
- ZNF503 (zinc finger protein 503)
- ZNF579 (zinc finger protein 579)
- ZNF580 (zinc finger protein 580)
- ZNF628 (zinc finger protein 628)
- ZNF738 (zinc finger protein 738)
- ZNF771 (zinc finger protein 771)
- ZSWIM4 (zinc finger SWIM-type containing 4)
